primary ovarian insufficiency 17
Homo sapiens, Rat Genome Database disease ontology annotations

A primary ovarian insufficiency that is characterized by early cessation of menses after initial menarche, with small ovaries and uterus and that has material basis in homozygous mutation in the XRCC2 gene on chromosome 7q36.

Identifier: DOID:0080874
Synonyms: POF17; premature ovarian failure 17
Parent terms: is a primary ovarian insufficiency
Evidence codes: IAGP association of genotype and phenotype

Genes annotated directly (1):
- XRCC2 (X-ray repair cross complementing 2): IAGP from OMIM; IAGP from ClinVar PMID:25741868
